abnormal meiotic recombination at silent mating-type cassette
Schizosaccharomyces pombe, PomBase single-locus phenotype annotations

A cellular process phenotype in which reciprocal meiotic recombination is abnormal at the silent mating-type cassettes. Meiotic recombination is a cellular process in which double strand breaks are formed and repaired through a double Holliday junction intermediate, resulting in the equal exchange of genetic material between non-sister chromatids in a pair of homologous chromosomes.

Identifier: FYPO:0003346
Synonyms: abnormal meiotic DNA recombination at silent mating-type cassette; abnormal meiotic recombination at mating-type region heterochromatin; abnormal reciprocal meiotic recombination at silent mating-type cassette; DNA recombination defects, meiotic, at silent mating-type cassette
Parent terms: is a abnormal meiotic recombination
Child terms with annotated genes: increased meiotic recombination at silent mating-type cassette (2); increased meiotic DNA double-strand break formation at silent mating-type cassette (1)

Genes whose perturbation gives this phenotype (1):
- swi6 (heterochromatin (HP1) family chromodomain protein Swi6): swi6-115 (amino_acid_mutation, Not assayed or wild type, Other) PMID:1783290

Further genes annotated to more specific terms (1):
clr1
